Organism: Homo sapiens
Source: Harmonizome dataset DisGeNET Gene-Disease Associations
Set type: disease
Association: gene-disease associations curated from genetic association studies
Measurement: genetic association by data aggregation from genome-wide association and other genetic association studies

Genes (20):
- ACP5 (acid phosphatase 5, tartrate resistant)
- SPP1 (secreted phosphoprotein 1)
- VIP (vasoactive intestinal peptide)
- TNFRSF11B (TNF receptor superfamily member 11b)
- HDAC5 (histone deacetylase 5)
- VDR (vitamin D receptor)
- CALCR (calcitonin receptor)
- ACTB (actin beta)
- AKT1 (AKT serine/threonine kinase 1)
- PLS3 (plastin 3)
- DKK1 (dickkopf Wnt signaling pathway inhibitor 1)
- TNF (tumor necrosis factor)
- BGLAP (bone gamma-carboxyglutamate protein)
- DKK2 (dickkopf Wnt signaling pathway inhibitor 2)
- TNFSF15 (TNF superfamily member 15)
- WNT3A (Wnt family member 3A)
- LRP5 (LDL receptor related protein 5)
- CTNNB1 (catenin beta 1)
- TNFRSF25 (TNF receptor superfamily member 25)
- TNFSF11 (TNF superfamily member 11)

Gene list: Primary Osteoporosis
Link: https://www.disgenet.org/browser/0/1/0/C0410438
